Gene set: adam10
Organism: Homo sapiens
Source: Harmonizome dataset GeneRIF Biological Term Annotations
Set type: biological term
Association: gene-biological term associations from literature-supported statements describing functions of genes
Measurement: association by literature curation
ADAM metallopeptidase domain 10. Members of the ADAM family are cell surface proteins with a unique structure possessing both potential adhesion and protease domains. This gene encodes and ADAM family member that cleaves many proteins including TNF-alpha and E-cadherin. [provided by RefSeq, Jul 2008] (NCBI Entrez Gene Database, 102)

Genes (77):
- ACE (angiotensin I converting enzyme)
- ADAM10 (ADAM metallopeptidase domain 10)
- ADAM17 (ADAM metallopeptidase domain 17)
- ADAM19 (ADAM metallopeptidase domain 19)
- ADAM8 (ADAM metallopeptidase domain 8)
- ADAM9 (ADAM metallopeptidase domain 9)
- AGER (advanced glycosylation end-product specific receptor)
- ANXA1 (annexin A1)
- APLP2 (amyloid beta precursor like protein 2)
- APP (amyloid beta precursor protein)
- AREG (amphiregulin)
- AXL (AXL receptor tyrosine kinase)
- BACE1 (beta-secretase 1)
- BTC (betacellulin)
- CD40 (CD40 molecule)
- CD40LG (CD40 ligand)
- CD44 (CD44 molecule (IN blood group))
- CD81 (CD81 molecule)
- CD82 (CD82 molecule)
- CD9 (CD9 molecule)
- CDH1 (cadherin 1)
- CDH2 (cadherin 2)
- CDH5 (cadherin 5)
- CTNNB1 (catenin beta 1)
- CX3CL1 (C-X3-C motif chemokine ligand 1)
- CXCL16 (C-X-C motif chemokine ligand 16)
- EPHB1 (EPH receptor B1)
- EPHB3 (EPH receptor B3)
- ERBB2 (erb-b2 receptor tyrosine kinase 2)
- FASLG (Fas ligand)
- FCAMR (Fc alpha and mu receptor)
- FCGR3A (Fc gamma receptor IIIa)
- FCGR3B (Fc gamma receptor IIIb)
- FURIN (furin, paired basic amino acid cleaving enzyme)
- GPNMB (glycoprotein nmb)
- HAVCR1 (hepatitis A virus cellular receptor 1)
- HGF (hepatocyte growth factor)
- HIF1A (hypoxia inducible factor 1 subunit alpha)
- IL18 (interleukin 18)
- IL6 (interleukin 6)
- IL6R (interleukin 6 receptor)
- JUN (Jun proto-oncogene, AP-1 transcription factor subunit)
- KLRK1 (killer cell lectin like receptor K1)
- L1CAM (L1 cell adhesion molecule)
- LEPR (leptin receptor)
- LYPD3 (LY6/PLAUR domain containing 3)
- MEP1B (meprin A subunit beta)
- MERTK (MER proto-oncogene, tyrosine kinase)
- MET (MET proto-oncogene, receptor tyrosine kinase)
- MICA (MHC class I polypeptide-related sequence A)
- MICB (MHC class I polypeptide-related sequence B)
- MIR140 (microRNA 140)
- MIR144 (microRNA 144)
- MMP9 (matrix metallopeptidase 9)
- MT3 (metallothionein 3)
- NCR3LG1 (natural killer cell cytotoxicity receptor 3 ligand 1)
- NECTIN1 (nectin cell adhesion molecule 1)
- NOTCH1 (notch receptor 1)
- NRG1 (neuregulin 1)
- OLR1 (oxidized low density lipoprotein receptor 1)
- P2RX7 (purinergic receptor P2X 7)
- PAX2 (paired box 2)
- PCDHGC3 (protocadherin gamma subfamily C, 3)
- PDIA6 (protein disulfide isomerase family A member 6)
- PRKCA (protein kinase C alpha)
- PSEN1 (presenilin 1)
- RAC1 (Rac family small GTPase 1)
- RARA (retinoic acid receptor alpha)
- RXRA (retinoid X receptor alpha)
- SOD1 (superoxide dismutase 1)
- SPPL2A (signal peptide peptidase like 2A)
- TIMD4 (T cell immunoglobulin and mucin domain containing 4)
- TNF (tumor necrosis factor)
- TSHR (thyroid stimulating hormone receptor)
- TSPAN12 (tetraspanin 12)
- TXN (thioredoxin)
- XBP1 (X-box binding protein 1)
